# transcription factor activity, RNA polymerase II core promoter proximal region sequence-specific binding (GO:0000982)

Organism: Caenorhabditis elegans
Source: WormEnrichr library Coexpression Predicted GO Molecular Function 2018
Set type: genes predicted for the term from their co-expression with genes already linked to it

Genes (105):
- ife-4 (Eukaryotic translation initiation factor 4E-4)
- C17H11.6 (RBR-type E3 ubiquitin transferase)
- dma-1 (LRRCT domain-containing protein)
- sup-12 (RRM domain-containing protein)
- ceh-30 (Homeobox protein ceh-30)
- alg-1 (Protein argonaute-1)
- pab-2 (Polyadenylate-binding protein)
- lit-1 (Serine/threonine kinase NLK)
- T10B5.4 (N-acetyltransferase domain-containing protein;aralkylamine N-acetyltransferase)
- exc-4 (Chloride intracellular channel exc-4)
- C56E6.2 (Ras-related protein Rab-21)
- pros-1 (Homeobox protein prospero homolog 1)
- wts-1 (Serine/threonine-protein kinase WARTS homolog)
- goa-1 (Guanine nucleotide-binding protein G(o) subunit alpha)
- sym-2 (RNA-binding protein sym-2;RRM domain-containing protein)
- atf-6 (Transcription factor atf-6 homolog)
- efn-2 (Ephrin RBD domain-containing protein)
- ttx-1 (Homeobox protein ttx-1)
- grdn-1 (Girdin homolog)
- rhgf-2 (DH domain-containing protein)
- dpy-27 (Chromosome condensation protein dpy-27)
- sfrp-1 (NTR domain-containing protein;Secreted frizzled-related protein 1;Secreted frizzled-related protein 5-like)
- lin-10 (Protein lin-10)
- pha-4 (Defective pharyngeal development protein 4)
- his-72 (Histone H3.3 type 2)
- ldb-1 (LIM domain-binding protein 1;LIM interaction domain-containing protein)
- ceh-32 (Homeobox protein ceh-32)
- ttyh-1 (Protein tweety homolog 1)
- syd-2 (Liprin-alpha)
- rga-2 (Rho GTPase-activating protein 20)
- cbp-1 (Protein cbp-1)
- dsh-1 (DiSHevelled related)
- egl-30 (Guanine nucleotide-binding protein subunit alpha)
- egl-46 (Transcription factor egl-46)
- rgs-1 (RGS domain-containing protein;Regulator of G-protein signaling rgs-1)
- nab-1 (Neurabin-1)
- aqp-2 (Aquaporin-9)
- eya-1 (Protein phosphatase eya-1)
- syd-9 (Zinc finger protein syd-9)
- gldi-4 (ZZ-type domain-containing protein)
- tth-1 (Thymosin beta)
- twf-2 (Twinfilin)
- F14B4.1 (EGF-like domain-containing protein)
- mps-2 (MiRP K channel accessory Subunit)
- marc-4 (RING-CH-type domain-containing protein)
- ceh-20 (Homeobox protein ceh-20)
- jmjd-3.1 (JmjC domain-containing protein;Lysine-specific demethylase jmjd-3.1)
- nsy-1 (Mitogen-activated protein kinase kinase kinase nsy-1;mitogen-activated protein kinase kinase kinase)
- hrpa-2 (RRM domain-containing protein)
- pat-9 (C2H2-type domain-containing protein;Zinc finger protein pat-9)
- ceh-34 (Homeobox protein ceh-34)
- F47G4.4 (WD_REPEATS_REGION domain-containing protein)
- epg-7 (Autophagy-related protein 11 C-terminal domain-containing protein)
- peli-1 (Protein pellino)
- hmg-1.2 (High mobility group protein 1.2)
- mig-10 (Abnormal cell migration protein 10)
- ebax-1 (SWIM-type domain-containing protein)
- epc-1 (Enhancer of polycomb-like protein)
- daf-19 (RFX-like transcription factor daf-19)
- cwn-2 (Protein Wnt-2)
- dhhc-1 (Palmitoyltransferase)
- pptr-1 (Serine/threonine-protein phosphatase 2A regulatory subunit pptr-1)
- ags-3 (Activator of G protein signaling;TPR_REGION domain-containing protein;Tetratricopeptide repeat protein 28)
- arf-1 (ADP-ribosylation factor 1-like 2)
- ugt-50 (Putative UDP-glucuronosyltransferase ugt-50;UDP-glucuronosyltransferase;glucuronosyltransferase)
- mbk-2 (Dual specificity tyrosine-phosphorylation-regulated kinase mbk-2)
- dct-1 (NIP3 homolog)
- syg-2 (Nephrin;Synaptogenesis protein syg-2)
- ceh-48 (One cut domain family member)
- hlh-2 (Helix-loop-helix protein hlh-2)
- ceh-27 (Homeobox domain-containing protein)
- let-19 (Mediator of RNA polymerase II transcription subunit 13)
- nuaf-6 (Phytoene synthase)
- lin-26 (Transcription factor lin-26)
- lgl-1 (Lethal giant larvae homologue 2 domain-containing protein)
- lin-39 (Homeobox protein lin-39)
- cfz-2 (Frizzled-2)
- flh-2 (FLYWCH transcription factor 2)
- mec-8 (RRM domain-containing protein)
- plr-1 (putative E3 ubiquitin-protein ligase plr-1)
- unc-130 (Forkhead box protein unc-130)
- nsy-4 (Clc-like protein)
- rabr-1 (RAB family)
- unc-115 (Actin-binding lim zn-finger protein limatin involved in axon guidance)
- Y67D8C.9 (Aminopeptidase)
- mig-2 (Ras-related C3 botulinum toxin substrate 1;Signal recognition particle protein)
- inx-3 (Innexin-3)
- unc-129 (BMP-like protein unc-129)
- ceh-37 (Homeobox domain-containing protein;Homeobox protein ceh-37)
- elt-6 (Transcription factor elt-6)
- hbl-1 (C2H2-type domain-containing protein;Hunchback-like protein)
- mig-15 (Serine/threonine-protein kinase mig-15)
- pbrm-1 (Bromo domain-containing protein;HMG box domain-containing protein)
- cpd-2 (Peptidase M14 domain-containing protein)
- atf-2 (Transcription factor atf-2)
- osg-1 (Rho guanine nucleotide exchange factor osg-1)
- mls-2 (Homeobox protein mls-2)
- dlg-1 (Disks large homolog 1)
- exc-9 (Cysteine-rich protein 1)
- eat-16 (RGS domain-containing protein;Regulator of G-protein signaling 7)
- lsy-2 (Zinc finger protein lsy-2)
- fox-1 (Sex determination protein fox-1)
- ceh-22 (Homeobox domain-containing protein;Homeobox protein ceh-22)
- let-526 (ARID domain-containing protein)
- cst-1 (Serine/threonine-protein kinase cst-1 37kDa subunit)
